Organism: Homo sapiens
Source: Gene Ontology annotations
Aspect: biological process
Evidence codes: IEA electronic annotation; ISS sequence or structural similarity

Genes annotated directly (4):
- HEYL (hes related family bHLH transcription factor with YRPW motif like): involved in, IEA
- AQP11 (aquaporin 11): involved in, ISS
- NOTCH2 (notch receptor 2): involved in, IEA
- DLL1 (delta like canonical Notch ligand 1): involved in, IEA

Further genes annotated to more specific terms (5):
ACAT1 AQP1 PKD1 SLC22A1 SLC22A6

GO term: proximal tubule development
The process whose specific outcome is the progression of the proximal tubule over time, from its formation to the mature structure. In mammals, the proximal tubule is a nephron tubule that connects Bowman's capsule to the descending thin limb of the loop of Henle. It has a brush border epithelial morphology.
Identifier: GO:0072014
Parent terms: is a nephron tubule development
Child terms with annotated genes: proximal convoluted tubule development (2); proximal straight tubule development (1); metanephric proximal tubule development (5)
